Organism: Homo sapiens
Source: miEAA, miRPathDB GO Biological process mature

microRNAs (1):
hsa-miR-16-5p

microRNA set: endonucleolytic cleavage in 5'-ETS of tricistronic rRNA transcript (SSU-rRNA 5.8S rRNA LSU-rRNA)
